Organism: Homo sapiens
Source: miEAA, NPInter mature

microRNAs (91):
- hsa-miR-24-2-5p
- hsa-miR-26a-2-3p
- hsa-miR-495-3p
- hsa-miR-363-3p
- hsa-miR-580-3p
- hsa-miR-4676-3p
- hsa-miR-26b-3p
- hsa-miR-302d-3p
- hsa-miR-23b-3p
- hsa-miR-1825
- hsa-miR-205-3p
- hsa-miR-30e-3p
- hsa-miR-548l
- hsa-miR-515-3p
- hsa-miR-374a-3p
- hsa-miR-431-5p
- hsa-miR-25-3p
- hsa-miR-30b-3p
- hsa-miR-152-3p
- hsa-miR-4302
- hsa-miR-4251
- hsa-miR-452-3p
- hsa-miR-519e-3p
- hsa-miR-595
- hsa-miR-199a-3p
- hsa-miR-224-3p
- hsa-miR-3681-3p
- hsa-miR-301a-3p
- hsa-miR-199b-3p
- hsa-miR-155-3p
- hsa-miR-188-3p
- hsa-miR-551b-3p
- hsa-miR-548o-3p
- hsa-miR-4274
- hsa-miR-148b-3p
- hsa-miR-454-3p
- hsa-miR-367-3p
- hsa-miR-6835-3p
- hsa-miR-32-3p
- hsa-miR-892c-3p
- hsa-miR-144-3p
- hsa-miR-148a-3p
- hsa-miR-363-5p
- hsa-miR-302b-3p
- hsa-miR-758-3p
- hsa-miR-19b-1-5p
- hsa-miR-4295
- hsa-miR-409-5p
- hsa-miR-3170
- hsa-miR-130b-3p
- hsa-miR-1297
- hsa-miR-92b-3p
- hsa-miR-4324
- hsa-miR-193b-3p
- hsa-miR-519a-3p
- hsa-miR-582-3p
- hsa-miR-330-3p
- hsa-miR-570-3p
- hsa-miR-450b-3p
- hsa-miR-3145-3p
- hsa-miR-24-1-5p
- hsa-miR-142-3p
- hsa-miR-92a-1-5p
- hsa-miR-136-3p
- hsa-miR-374b-3p
- hsa-miR-587
- hsa-miR-4465
- hsa-miR-326
- hsa-miR-410-3p
- hsa-miR-106a-3p
- hsa-miR-519b-3p
- hsa-miR-519c-3p
- hsa-miR-30d-3p
- hsa-miR-1323
- hsa-miR-561-3p
- hsa-miR-129-5p
- hsa-miR-23a-3p
- hsa-miR-548c-3p
- hsa-miR-488-3p
- hsa-miR-301b-3p
- hsa-miR-128-3p
- hsa-miR-4329
- hsa-miR-629-3p
- hsa-miR-23c
- hsa-miR-130a-3p
- hsa-miR-4317
- hsa-miR-10b-3p
- hsa-miR-16-1-3p
- hsa-miR-7-1-3p
- hsa-miR-27b-3p
- hsa-miR-7-2-3p

microRNA set: UBE2D1
